# spindle pole (GO:0000922)

Organism: Mus musculus
Source: miEAA, GO Annotations indirect mature

microRNAs (98):
mmu-miR-1195, mmu-miR-10b-5p, mmu-miR-200c-3p, mmu-miR-5114, mmu-miR-1199-5p, mmu-miR-3070-3p, mmu-miR-295-3p, mmu-miR-298-5p, mmu-miR-30e-5p, mmu-miR-129-1-3p, mmu-miR-1906, mmu-miR-3070-2-3p, mmu-miR-412-3p, mmu-miR-129-2-3p, mmu-miR-3470a, mmu-miR-546, mmu-miR-24-3p, mmu-miR-3105-3p, mmu-miR-3089-5p, mmu-miR-3971, mmu-miR-302a-3p, mmu-miR-331-3p, mmu-miR-129-5p, mmu-miR-145a-5p, mmu-miR-181a-5p,
mmu-miR-294-3p, mmu-miR-9-5p, mmu-miR-302d-3p, mmu-miR-150-5p, mmu-miR-684, mmu-miR-425-5p, mmu-miR-302b-3p, mmu-miR-362-5p, mmu-miR-292a-5p, mmu-miR-1a-3p, mmu-miR-669f-3p, mmu-miR-329-3p, mmu-miR-149-5p, mmu-miR-3106-5p, mmu-miR-3100-3p, mmu-miR-125b-5p, mmu-miR-1896, mmu-miR-3072-3p, mmu-miR-199a-5p, mmu-miR-214-3p, mmu-miR-761, mmu-miR-3475-3p, mmu-miR-489-3p, mmu-miR-290a-5p, mmu-miR-15a-5p,
mmu-miR-10a-5p, mmu-miR-3073a-5p, mmu-miR-709, mmu-miR-3068-5p, mmu-miR-362-3p, mmu-miR-674-5p, mmu-let-7b-5p, mmu-miR-758-3p, mmu-miR-1958, mmu-miR-5127, mmu-miR-665-3p, mmu-miR-203-3p, mmu-miR-3076-3p, mmu-miR-344d-3p, mmu-miR-466l-3p, mmu-miR-1983, mmu-miR-124-3p, mmu-miR-339-5p, mmu-miR-26a-5p, mmu-miR-876-5p, mmu-miR-105, mmu-miR-3078-5p, mmu-miR-466f-3p, mmu-miR-669n, mmu-miR-301b-3p,
mmu-miR-20a-5p, mmu-miR-141-3p, mmu-miR-106b-5p, mmu-miR-712-5p, mmu-miR-410-3p, mmu-miR-466i-3p, mmu-miR-17-5p, mmu-miR-467f, mmu-miR-3572-3p, mmu-miR-200b-3p, mmu-miR-3077-3p, mmu-miR-324-3p, mmu-miR-212-5p, mmu-miR-125a-3p, mmu-miR-340-5p, mmu-miR-672-5p, mmu-miR-5101, mmu-miR-7b-5p, mmu-miR-291a-3p, mmu-miR-344e-3p, mmu-miR-3473d, mmu-miR-5133, mmu-miR-706
